# UTS2

Organism: Homo sapiens
Source: miEAA, miRTarBase mature

microRNAs (2):
hsa-miR-148b-3p, hsa-miR-335-5p
